Compound: Tyrphostin AG 1296
Species: Homo sapiens
Database: DSigDB
Evidence: ChEMBL activity

Targets (2):
- JAK2 (Janus kinase 2): Activity 0.69 um
- SMN1; SMN2: Potency 28183.8 nM; Potency 15848.9 nM
